Organism: Homo sapiens
Source: ChEA3 tissue library, fibroblast
Content: genes co-expressed with the factor in samples of this tissue

Co-expressed genes (300):
LRRC37A7P SNRPEP7 HMGB1P46 AC108059.2 GNL2P1 RP11-377K22.2 COX20P2 AC000041.8 SEPTIN10P1 ECEL1P2 AC091304.1 CTD-2031P19.4 RPL41P5 OR6K1P HMGN2P23 RP11-23J9.6 BOLA1 RPS15AP38 SLC22A9 AC090286.2 RP11-536P16.2 PMCHL2 RPL12P2 AP001052.1 RP11-283C24.2
RP13-198D9.4 THAP7 NBPF9 PPP1R3D RP11-515E23.1 AC073072.1 TMCO2 EFCAB14P1 HERC2P7 COX7B2 RP5-961K14.2 TMPRSS7 GUSBP3 RP11-419L20.2 RP11-334A14.2 NFKBIB CYP2B7P RP11-248J23.5 SYCE1 CD22 LIPA RFX1 DNLZ TBC1D30 RP5-1009N12.1
AC068657.2 RP11-321C24.4 AC007365.4 BTBD7 AC007347.1 DDX59 AC013399.3 IFI27L2 EP400 KIF19 TMEM210 SNF8 RAD21 MAP4K1 FRG1KP LRMDA APIP RSPH10B CH17-60O17.11 IGHVII-44-2D RSPH10B2 TTLL2 AC012493.1 ZNF157 CD209
GAPDHP66 PRDM16 RP11-492D6.3 INGX MAST1 RP3-476K8.4 CELA2A CLEC4M ZCCHC4 FAM9C DDX20 VEPH1 NSRP1 CHMP4C CEP295NL GFI1B C10orf143 RP11-124L9.1 AC005086.2 PRR19 CH17-184J24.1 RP3-468K18.5 AC073657.1 ZC3H12D SULT1C4
AC090154.1 CLEC1A SAXO5 MKRN3 SCARF1 KPNA4 KRT18P24 MCCC1 EEA1 RPSAP26 USP34 PTPN2 TRIM73 DIRAS2 AL354828.2 FLG2 SETP3 HMGN2P4 LRRC10 RP11-570L14.1 ZNF182 RP1L1 CTD-2666L21.3 AC005786.3 GINS2
RP11-174N3.4 SLC14A2 AL645728.1 RP11-244E17.1 CFAP221 ZBTB3 COL20A1 NRBF2P4 EXD1 CATSPERG RHBDF2 RP3-370M22.8 CCDC171 TPRXL RCSD1 AOAH SEC13 AC069542.1 CLEC7A PCDHB11 RP11-624L12.1 AC004824.1 AC004824.2 AC093826.1 SLC30A2
ATP1A4 HRG DUOX1 AL691477.1 DRC12 RP11-326C3.16 AKAP7 KCNJ5 TMCC3 NSRP1P1 CHD9 SPN PDP2 RPH3A STKLD1 RP11-134E15.2 DMBX1 ADAM29 IGHVII-20-3 IGHVII-30-43 RP11-34P1.2 NIM1K AC004953.1 RPL12P11 CD84
PLIN5 HOGA1 OBSCN-AS1 CARD14 COQ7 CTC-454I21.3 BOLA2P2 RP11-551L14.4 TMEM236 HRH4 C5AR1 STAP2 CD96 RP11-99A14.1 CHRNB4 ARIH2OS ODCP TRPM8 RP3-347M6.2 RP11-307A17.2 ERN2 OLA1P2 MROH7-TTC4 ADIPOQ TM4SF19
LRRD1 CABP4 HEATR6 SUPT20H SWSAP1 RP11-383G10.3 RP4-701O16.5 PRSS27 IKZF3 MOG AC092933.4 HLA-DQB1 NECTIN4-AS1 CCDC159 FBXO43 RP11-346I3.2 CCDC57 RP11-77K12.1 TERB1 SLFN12L NDST3 KMT5C CCDC200 CTB-159G17.3 PABIR2
UBXN2A CORO7 BICDL1 SLC24A1 CRACR2A SRR ZNF160 FRMD1 KAT7 VSTM1 LDHC AKR1D1 MRLN CTCFL TMEM105 NUBPL BCL2L14 GABRG3 PPM1K RP11-231P20.2 ZNF566 GPAA1P2 AL353898.1 UNC13D Z97634.3
PDE3B UGT2B4 YWHAQP5 KCNJ14 SLC5A6 TATDN3 SIGLEC15 BARX2 KCNV1 DNAH2 SIDT1 GIPR ZNF681 OPRD1 RYR3 RPL30P11 HTATSF1 ZNF382 TMEM266 ATXN2 CCDC137 MAP3K15 RP11-1264N5.1 CEACAM22P ZNF716
EFCAB10 CCDC71 MPHOSPH8 LRTM1 ADGRE2 AC008759.1 FUT6 APOBEC3A RORB SEC31B TSLIG3C CCDC163 NOS1 CCDC13 RP11-819M15.2 SHH ETNPPL KCNA7 AGBL1 MIXL1 TNFRSF9 TASL SHROOM4 SLC52A1 AC131263.1

Transcription factor: IRF5 (interferon regulatory factor 5)
